exo-alpha-(2->8)-sialidase activity (GO:0052796)
Mus musculus, miEAA, GO Annotations indirect mature

microRNAs (28):
- mmu-miR-1188-5p
- mmu-miR-1194
- mmu-miR-1839-5p
- mmu-miR-199a-3p
- mmu-miR-199b-3p
- mmu-miR-24-3p
- mmu-miR-297b-3p
- mmu-miR-298-5p
- mmu-miR-3102-5p
- mmu-miR-3106-5p
- mmu-miR-3108-5p
- mmu-miR-323-5p
- mmu-miR-3471
- mmu-miR-376c-3p
- mmu-miR-466a-3p
- mmu-miR-466d-3p
- mmu-miR-466e-3p
- mmu-miR-466n-3p
- mmu-miR-466q
- mmu-miR-467g
- mmu-miR-493-3p
- mmu-miR-546
- mmu-miR-666-3p
- mmu-miR-669f-3p
- mmu-miR-669m-3p
- mmu-miR-709
- mmu-miR-713
- mmu-miR-876-5p
